branch elongation involved in salivary gland morphogenesis
Mus musculus, Gene Ontology annotations

The differential growth of the salivary branches along their axis, resulting in the growth of a branch.

Identifier: GO:0060667
Parent terms: is a branch elongation of an epithelium; part of branching involved in salivary gland morphogenesis
Aspect: biological process
Evidence codes: IGI genetic interaction; IMP mutant phenotype

Genes annotated directly (2):
- Fgfr2 (fibroblast growth factor receptor 2): acts upstream of or within, IGI with Fgf10 PMID:15972105; IMP PMID:15972105
- Fgf10 (fibroblast growth factor 10): acts upstream of or within, IMP PMID:15972105
